chondrocyte
Homo sapiens, TISSUES (Jensen lab), knowledge channel; confidence from 1 to 5

Cartilage cells. They make the structural components of cartilage.

Identifier: BTO:0000249
Parent terms: is a cartilage
Aspect: BrendaTissueOBO

Genes annotated directly: confidence 4, UniProtKB-RC (19):
ACAN, AHCYL1, ALDH1L2, CCN2, CD109, CEP295, CUL4B, CUL9, EPYC, GREM1, HAPLN1, NOS2, PLD1, TTC19, UBE2D2, UBE2D3, USP38, ZNF511, ZSCAN30
